Increased nuchal translucency
Homo sapiens, DisGeNET, all sources

UMLS: C4023676
Class: Finding

Score 0.3 or more (1):
- LZTR1 (leucine zipper like post translational regulator 1)

Score 0.1 to 0.3 (29):
- BUB1 (BUB1 mitotic checkpoint serine/threonine kinase)
- BUB1B (BUB1 mitotic checkpoint serine/threonine kinase B)
- DHCR7 (7-dehydrocholesterol reductase)
- ELN (elastin)
- FGFR3 (fibroblast growth factor receptor 3)
- GTF2I (general transcription factor IIi)
- LIMK1 (LIM domain kinase 1)
- KMT2A (lysine methyltransferase 2A)
- RAD21 (RAD21 cohesin complex component)
- RFC2 (replication factor C subunit 2)
- RIT1 (Ras like without CAAX 1)
- SOS1 (SOS Ras/Rac guanine nucleotide exchange factor 1)
- CLIP2 (CAP-Gly domain containing linker protein 2)
- SMC1A (structural maintenance of chromosomes 1A)
- BAZ1B (bromodomain adjacent to zinc finger domain 1B)
- SMC3 (structural maintenance of chromosomes 3)
- BUB3 (BUB3 mitotic checkpoint protein)
- TRIP13 (thyroid hormone receptor interactor 13)
- GTF2IRD1 (GTF2I repeat domain containing 1)
- CEP57 (centrosomal protein 57)
- FIG4 (FIG4 phosphoinositide 5-phosphatase)
- GPC6 (glypican 6)
- PIGN (phosphatidylinositol glycan anchor biosynthesis class N)
- NIPBL (NIPBL cohesin loading factor)
- TBL2 (transducin beta like 2)
- SETD5 (SET domain containing 5)
- VAC14 (VAC14 component of PIKFYVE complex)
- HDAC8 (histone deacetylase 8)
- BMPER (BMP binding endothelial regulator)
